MP_ABNORMAL_HAIR_FOLLICLE_DEVELOPMENT
Mus musculus, MSigDB 2026.2.Mm, Mammalian Phenotype Ontology

any anomaly in the development of the tube-like opening in the epidermis where the hair shaft develops and into which the sebaceous glands open

Exact source: MP:0003704

Members (51):
Ift27 Ctnnb1 Ppard Gsdma3 Acer1 Trps1 Ctsl Tmem79 Itpa St14 Ksr1 Adam17 Lhx2 Lef1 Lncpint Ass1 Tal1 Mpzl3 Gab1 Igf1 Lama5 Raf1 Nog Sgk3 Trp63
Foxn1 Edar Nedd4 Ryr1 En1 Fgf20 Tgfa Egfr Lrp4 Gorab Edaradd Scd1 Mir205 Zdhhc21 Cyp26b1 Eda Sav1 Prss8 Pygo2 Pkp3 Fgfr2 Shh Akt1 Runx2 Chuk
Traf6
